Organism: Mus musculus
Source: Gene Ontology annotations
Aspect: biological process
Evidence codes: IBA biological aspect of ancestor; ISO sequence orthology

Genes annotated directly (1):
- Icos (inducible T cell co-stimulator): involved in, IBA; ISO

Further genes annotated to more specific terms (2):
Aire, Cdr2

GO term: T cell tolerance induction
A process involving any mechanism for tolerance induction in T cells.
Identifier: GO:0002517
Synonyms: T lymphocyte tolerance induction; T-cell tolerance induction; T-lymphocyte tolerance induction
Parent terms: is a tolerance induction
Child terms with annotated genes: peripheral T cell tolerance induction (1); T cell anergy (1)
